membrane (part 2 of 2)
Macaca mulatta, Gene Ontology annotations

A lipid bilayer along with all the proteins and protein complexes embedded in it and attached to it.

Identifier: GO:0016020
Parent terms: is a cellular anatomical structure
Child terms with annotated genes: annulate lamellae (4); plasma membrane (4797); clathrin-coated pit (63); outer membrane (207); extrinsic component of membrane (123); organelle membrane (2985); phagophore assembly site membrane (11); nuclear outer membrane-endoplasmic reticulum membrane network (968); coated membrane (87); side of membrane (531); plasma membrane region (1090); membrane protein complex (1177); membrane microdomain (243)
Aspect: cellular component
Further genes annotated only to more specific terms: 3500
Evidence codes: IBA biological aspect of ancestor; IEA electronic annotation; ISS sequence or structural similarity

Genes annotated directly: located in, IEA, continued:
SLC24A1, CNGB3, LRFN1, RTP4, TRPC5, ANO4, ATP1A2, GLIPR1L1, OR4D11, CASR, VLDLR, ALG10, NCAM1, ASAP2, TFCP2L1, TRPM1, OR1M1, SLC16A4, CYRIA, CYBRD1, CCDC167, TMEM63A, P2RY13, ADGRE1, SLC24A5,
ITGA1, GABRA4, LRIG2, SNAP47, HCN2, CD84, UBIAD1, ANO7, CD79A, BBS4, IZUMO3, RALB, THSD7A, RUSF1, GRM3, MET, RMDN2, TSPAN11, TRAM1, SLC12A7, GRIA4, GABRP, SLC1A5, LOC114669859, ABCA3,
IRGC, LY75, PLPP4, PALM2AKAP2, ATP6V1D, TMEM267, SLC25A27, RNF150, CCNB1, OR10G9, LOC705588, LOC695014, ADGRF4, UNC5D, GAPT, ATP11B, P2RX4, LRTM2, ABCC2, SLC39A4, LOC707004, ACVR2B, RNF34, UQCRH, CD3D,
ELMO1, CD4, LOC719964, PERP, SLC25A21, GABRG1, IL7R, DNM2, NOTCH4, VAMP5, LOC694289, NLGN3, SNX2, LOC100427419, GPR149, GRAMD1C, EMP1, ADGRD2, TMEM205, EXOC3, CACNA1F, CDHR2, LOC709999, STXBP6, ENTREP2,
SHISA6, KCNJ13, MPV17, OR52I2, ADAM29, WARS1, ZDHHC16, MT-CO2, TMEM97, KCNK4, ARHGAP17, FAM162B, KLRC3, PCDHB4, FUT1, OR4D9, SLC39A1, PALM3, ERAS, LOC712644, PCDH20, SLC66A1, THBD, KCNK16, SNX4,
SLC35H1, CNTNAP4, SEMA5B, KCNMB3, GRIK3, MRGPRD, FCMR, MAMU-B, CYB5A, SLC26A9, ABCA12, SLC13A4, SLC25A19, RAB11A, CYB561D2, GDPD1, IL2RG, TMEM176A, DOCK1, KCNH7, CD44, RNF175, SLC25A29, TLR6, SLC24A3,
NAPG, LOXL3, AQP4, MLNR, ITGA7, ARL6IP1, PTPMT1, SLC4A5, GPR19, VEGFC, GSG1, F7HDN1, SRPRA, MMP14, SLC25A23, SLC35C1, FKBP1A, TMEM100, ABCC10, SLC22A6, ELFN2, GPRC6A, GPR156, TMPRSS3, MARVELD2,
MOSPD3, GHITM, SRC, LTBR, FA2H, MAMU-E, TAAR1, TMEM63B, KIAA0319, ADAM21, SNCB, TACR1, MOG, NUCB2, CD82, TRHR, SMIM19, TACR2, HPSE, LOC106993357, TRPC7, SLC26A11, CD2, EBP, STT3A,
LMTK2, MTMR7, LOC699873, LRRC3B, UST, IGF1R, PCDHA13, MEP1B, FUT9, OTOP3, AQP9, AVPR1B, MCAM, LOC707807, SLC9A5, PECAM1, CNKSR3, MFSD11, A0A5F8A3M1, MRC2, ATP13A5, TECPR1, ECE1, LOC678691, KLRF2,
EDNRB, LOC721575, CALHM5, SHH, FNDC4, IL1RAP, TRAM2, SLC30A6, BCL2L11, ATP6V0C, RIC8A, OR13C8, LOC721403, LMLN, ADAM12, ZDHHC3, CHST12, MAMU-B18, MRGPRF, LYSMD4, SCN2A, LOC723069, CLEC14A, IMMP1L, GPR157,
PNPLA6, OPN4, LOC723030, AJAP1, SLC7A3, SLC14A1, TSPAN18, GLRA1, KCNH1, ATP6V0B, DSG2, PLXNA1, TMC7, PJA2, LOC100429367, OR8B8, AKAP10, FXYD7, ARV1, B3GALT1, CANX, GGA1, STX3, GRM8, NDUFAF2,
STUM, TMEM17, C1QBP, LOC114675520, CX3CR1, LOC722582, SLC25A38, EMC4, SYNGR4, OR10A4, HERPUD2, ADAM33, TEX261, GABRA3, GPR119, PHLPP1, VWF, LOC703259, EDEM2, LOC706439, A0A5F7Z9C8, SLC5A9, DCST1, SHISAL2A, ATP2C2,
PODXL2, IL12B, OR2J3, JAKMIP1, LOC716322, ADGRV1, MAMU-DRA, STX18, RER1, ARHGEF12, SCEL, RGS20, HOMER1, GPR62, SIGLECL1, GPR171, SYTL5, SYT12, PIGM, LOC106995615, MPP7, KCNK17, CLCC1, PCDH18, ABCA6,
LRFN5, ATP13A2, PEDS1, LHFPL3, NPY5R, TRPM6, FIBCD1, EXT1, PPP1R3A, PAQR8, ARF6, ADAM30, CD300E, BGLAP, IGSF1, CCDC188, AQP1, FNDC5, PRNP, CYP4X1, BEST3, MCL1, OR4D2, LGR5, CACNA1I,
SERP1, ZDHHC20, SSTR2, ARMH4, CYBB, CACNA1H, GPR101, XCR1, SLC35F5, ITPKB, ELOVL5, RGS5, RAB38, ABCD2, SGCA, SC5D, YAP1, CACNG1, SLC35F3, HPCA, PIGN, TMED3, ACHE, OR2Y1, LOC106995452,
NINJ1, SMIM24, SLC6A19, B3GALT2, MPL, OR1I1, GPR20, HRH1, PCDH1, ASIC4, ROBO2, SFXN4, LOC106992789, ATP6AP1, SLC5A6, RAC2, LMTK3, STYXL1, KCNJ10, ADORA2A, A0A5F8AJS7, PLCB3, RNF149, ZDHHC6, LOC106995331,
TIMM50, HTR3E, G7NLD8, SDC3, PTCH2, BOK, ABCG5, LOC100425888, LAYN, OR13A1, PLXDC2, IL27RA, PICALM, ADCYAP1R1, PIK3C2G, CELSR1, HRH4, SCAMP2, ITGA11, CDHR5, KCNH8, CD248, STARD3, FLT1, CTSS,
ADRA2A, LOC697921, KIAA2013, DGKG, PANX2, CAPZA2, A0A5F7ZIX6, TMC5, SLC6A16, FXYD5, RIMS3, B4GALT7, SYT9, LOC697943, GDPD5, SCARB1, CLDN23, SCN10A, Q9BDM6, HTRA2, SEMA4D, LBR, SCNN1A, DOCK4, SRI,
GPR37L1, CALM3, CNR1, CYB561A3, LOC715912, SLCO2A1, IL1R2, HTR2C, STX2, SDC1, DRD4, RGS6, HPN, SYT3, CD300A, SLC25A46, CYB5B, SEC61A1, RTP5, CD9, GPAA1, BTN2A1, OR1Q1, JAK1, SLC1A3,
MS4A5, HTR1F, PRKAR1A, OPRM1, PTH1R, TNFSF10, CAV3, TAS1R3, TNFRSF13B, TMEM263, SLC12A4, NKAIN1, GPRC5D, TM6SF2, TNFSF4, SVOPL, GRK2, UCP1, FAM241B, CLEC1A, SCIMP, SYNGR3, LOC701476, NPNT, C1GALT1,
PROKR2, PIK3R1, ZMPSTE24, DPY19L1, GRID2, GPR152, GRB2, RGS9BP, SDHC, LOC106996433, SLCO4A1, GRM2, BNIP3, VPS53, EHD2, SH2B1, RTN4, RNF217, LRRC1, CLIC5, CPLX3, KDELR2, IL13RA2, DDR2, PIGC,
HSD17B8, DRD3, SLC10A3, drb1, PCDHB14, MSR1, CYP2J2, ADGRE5, AP1G2, NEDD4, UCP2, YIPF7, GDPD3, NPHS2, UBE2V1, PLA2G15, MARCO, RHAG, KCNE5, ENTPD3, SYPL2, SLC22A31, ADAM15, NMUR1, NCDN,
HS2ST1, EVA1A, CNNM1, POMGNT1, STX8, GPR26, TECTA, FZD10, SPRED1, CRHR1, STYK1, EXTL2, TBC1D20, NAPA, COL17A1, DDR1, SLC39A11, ZDHHC5, ROBO3, CCRL2, LDLRAD3, LAPTM5, LSM4, CALHM2, TMCO4,
LOC701966, STK11, CXCR2, CYB5R2, RGR, STX5, SSR4, GABRA2, SLCO4C1, SPPL2B, PCDHB16, SGCG, F7HI62, TSPAN19, UNC13B, GPR45, TSPAN9, VSTM5, AQP8, KCNC4, GPR153, FAT1, CHN2, BFAR, AZU1,
MPZ, TAAR2, LMTK1, EMC1, ADORA1, TMC8, TYK2, TNFSF12, SGCD, HERPUD1, GALNT18, SYT2, LOC106993363, SLC9C1, DSC1, MINDY4, SLC25A33, NETO2, SLC39A13, CD209, SLC25A1, ATP11C, NSG1, RGS17, GABRR3,
FNDC3B, FCER1G, ATP6AP1L, ITGA6, BNIP3L, B3GNT8, EIF2B1, NTRK2, PLPPR3, RHO, LOC106992372, SCARF2, CATSPER4, LPAR1, MS4A1, PIEZO1, FFAR1, CFI, ANKH, KCNJ11, RDH10, SSTR3, LRRC26, RNF144A, SLC25A32,
HAS3, TSPAN31, KREMEN1, PLCH1, SLC17A3, RAP2C, CD58, SPRY4, ATP6V0A1, GABRB2, ATP2B3, EPHA6, BIRC6, TMEM37, GPR22, TAAR5, CD300LB, ICAM4, LGR4, CORIN, POFUT4, RHEB, GPR17, LOC702145, NOX4,
SYNDIG1, SEC22B, RXFP4, OR8I2, ROR2, TECRL, NLGN2, TNF, CCR6, RGS7, NIBAN2, RTP2, OPRK1, TMEM237, STX10, SLC71A2, KIT, SLC25A40, ATP6V0D1, TMEM134, OR4N2, RHBDD3, TMEM120A, EMC7, F7HB91,
ITCH, NRXN3, MALRD1, ARMH3, PTGER2, ABCB10, RWDD3, FUT8, LOC694076, ATP8B4, NAALADL2, PER1, OPN1MW, LIMK1, PLPPR2, KCNH6, HCK, PDE6C, SPPL2A, NMBR, ADGRA3, SCAMP1, ATF2, ATG12, B3GALT9,
CD83, HTR1D, RC3H2, POFUT3, SLC1A4, FAM187A, ADAM8, FBXL20, TNFRSF4, RNF13, APPL2, FZD6, STOML2, PODXL, APPBP2, CALY, CLDN16, SV2C, ASIC3, PTGDR, EPHB4, TMPRSS4, CRNN, SLC16A11, KHDRBS1,
LOC100426243, SLC35A1, GPA33, PALM, H9H2Q7, MIA2, LOC702608, ENTREP1, TNFSF11, KRTCAP3, CHRM4, TSPAN3, PANX3, SLC9A1, HPCAL1, JPH1, PAQR6, SEC61G, ADGRL1, SLC7A8, ABCG4, DCAF7, LOC707611, OPN1SW, RHBDF2,
TVP23B, A0A5F8A8T6, GHSR, SLC4A2, TMEM183A, MANBAL, PXMP4, PRPH2, REEP6, SIRPA, CLEC2L, VPS52, LOC114669853, SLC37A3, HLA-DQA1, BCAP29, VSIR, SLC3A1, SLC26A4, ITPR3, NPDC1, GPR146, TSPAN6, OR4F15, ARHGEF11,
HFE, LOC720132, ADTRP, A3GALT2, PEX19, LOC708663, SLCO1C1, KCNJ1, SEC62, SLC35F4, INPP5A, KDELR3, LOC708343, CACNG2, SORCS3, RPS6KC1, KCNF1, GALT, TSC1, CLRN1, OR4S2, F6Y7T7, RIN1, SLITRK2, TRPV4,
CHST9, CLCN1, UNC5A, HAVCR2, CLDN15, TMCC3, NCF1, SLC25A11, SMO, TMEM182, PLEKHA4, FKBP15, FKBP11, ASPHD2, ANO10, CACNA2D4, ABCB5, KCNC2, A0A1D5QXE5, IFI6, LOC699926, TMUB2, LOC709324, CRBN, PAQR9,
CD38, ZDHHC14, KCNJ5, S1PR4, CHRM3, LOC713108, OR4A47, TMPRSS2, TMEFF2, LOC719903, SLC26A2, RFT1, NOTCH1, VIPR2, LOC706668, SPTAN1, SLC9C2, ICMT, ZDHHC7, TMEM25, POPDC1, TAP1, EFNA5, ATP2B4, MAS1,
TF, BOC, XKR8, GPR142, PTGER4, FXYD6, TOMM22, LAMP2, TMED2, SLC9A9, SLC35E4, KREMEN2, SLC28A1, SSTR4, LOC695187, MARVELD3, CCKAR, ABCC8, CNR2, PKD1, YRDC, PDE3A, INSRR, IBTK, CTXN2,
ADRB2, MPIG6B, MMGT1, LOC719279, PIK3CG, TAPBP, PCDHB5, CLN8, CD8B, ATP6AP2, DCBLD1, TSC2, A0A5F7ZEM1, FER1L6, SLC22A15, CD40, TRPA1, PHLPP2, CNNM2, OR4M1, LAMA5, GCNT7, GPR183, LOC100424026, GCGR,
LOC106998081, NRXN1, TMEM9, PINK1, DGAT1, PANX1, SLC51A, KLRG1, TSPAN33, ERO1B, ZDHHC1, CALHM6, MAN1A1, POPDC2, SLC10A5, OR4E2, ADAM17, PPM1B, GPAT2, SLC24A4, OR5L1, PKN1, YKT6, SLC41A2, GLT8D1,
NPR3, LOC709401, SLC23A1, PTCRA, RAB27A, GPD1L, CYP19A1, ATP10B, FATE1, GPR160, SEMA4B, ITGA3, SHISA8, PRSS12, MPP1, PICK1, SLC26A5, RYR1, MAP1LC3A, LOC694505, HCN1, LRRC4B, SLC12A2, SYT17, A0A1D5RAZ7,
CD300C, B3GAT1, FAM162A, CDC20, GPR50, OR1S1, MFN2, CD36, SLC22A13, ADGRE2, LOXL4, GLP2R, SLC35F2, FAM234B, LST1, SYNE1, DOC2A, UBL4A, LOC106996081, F6ZX97, CACNG4, OXA1L, CRIM1, LOC700087, SLC9A2,
RAMP3, CHRNA10, A0A1D5RL51, DHCR7, SPPL2C, SCN8A, ZDHHC19, PIEZO2, SLC28A2, TMEM230, LIMK2, AGTR2, SIGLEC5, SREBF2, CNTNAP5, HMGCLL1, ZDHHC15, SLC25A51, GNAI2, SCNN1B, CD163L1, ABCG8, FCER2, SAMM50, RABAC1,
FRMD3, MIP, TMEM54, TIMD4, TMEM178A, MMP24, KCNH4, SLC30A4, ANKRD24, NDUFA13, C14H11orf87, LPCAT1, PGAP6, ATP4B, B3GLCT, MATK, GOLM2, SYT6, MADCAM1, CDHR1, ASGR1, SMCO4, LOC696462, LRP1B, MYO9A,
CYRIB, ORMDL1, RNF130, L2HGDH, RPRM, NPSR1, SLCO1A2, SELE, ADD1, A0A1D5QFT2, GLI2, RGP1, SLC45A2, HEPH, CLSTN2, KCNQ2, TRPC2, LOC107000885, DRD5, PDE4A, CLDN8, SLC31A2, ODR4, SV2B, BCL2L1,
AIG1, TNFRSF14, CLCN2, ASIC5, PPM1G, SCN3A, SPEM2, CLMN, CLDND2, KIRREL1, P2RX1, TMEM14C, FZD5, EPHA3, CDH19, VANGL2, DENND5A, LOC719896, SLC36A3, FFAR2, LTB4R, CACNA2D2, OSMR, UBQLN2, TRPC6,
SLC2A9, SYT10, OGFR, CD70, GRIA2, SFT2D2, LRFN2, TM6SF1, EPHB3, GPR27, OR10G7, KCNB1, LOC106996676, OR6X1, RTP1, HTR1B, ASAP1, RNF182, GPR179, LOC114674081, SLC26A1, SLC60A1, CIB1, PSEN2, SLC12A3

Genes annotated directly: located in, IEA | is active in, IBA (87):
- ABCB8 (ATP binding cassette subfamily B member 8)
- ABCB9 (ATP binding cassette subfamily B member 9)
- AKAP13 (A-kinase anchoring protein 13)
- ANK1 (ankyrin 1)
- ARHGDIA (Rho GDP dissociation inhibitor alpha)
- ASTN2 (astrotactin 2)
- ATP2A1 (ATPase sarcoplasmic/endoplasmic reticulum Ca2+ transporting 1)
- ATP2A3 (ATPase sarcoplasmic/endoplasmic reticulum Ca2+ transporting 3)
- BBS9 (Bardet-Biedl syndrome 9)
- BCL2L13 (BCL2 like 13)
- CANT1 (calcium activated nucleotidase 1)
- CLPTM1L (CLPTM1 like)
- CMTM5 (CKLF like MARVEL transmembrane domain containing 5)
- CMTM7 (CKLF like MARVEL transmembrane domain containing 7)
- CYTB (cytochrome b)
- DGCR2 (DiGeorge syndrome critical region gene 2)
- DGKE (diacylglycerol kinase epsilon)
- DNAJC5 (DnaJ heat shock protein family (Hsp40) member C5)
- DPAGT1 (dolichyl-phosphate N-acetylglucosaminephosphotransferase 1)
- ERGIC2 (ERGIC and golgi 2)
- FAABTP (fatty acid amide binding transmembrane protein)
- FADS2 (fatty acid desaturase 2)
- FLVCR1 (FLVCR choline and heme transporter 1)
- GPR107 (G protein-coupled receptor 107)
- GPR108 (G protein-coupled receptor 108)
- INPP5B (inositol polyphosphate-5-phosphatase B)
- KCNG3 (potassium voltage-gated channel modifier subfamily G member 3)
- KCNQ3 (potassium voltage-gated channel subfamily Q member 3)
- KCNS1 (potassium voltage-gated channel modifier subfamily S member 1)
- KCNU1 (potassium calcium-activated channel subfamily U member 1)
- LHFPL1 (LHFPL tetraspan subfamily member 1)
- MAMU-DOB (major histocompatibility complex, class II, DO beta)
- MAN1B1 (mannosidase alpha class 1B member 1)
- MARVELD1 (MARVEL domain containing 1)
- MBOAT2 (membrane bound O-acyltransferase domain containing 2)
- MBOAT7 (membrane bound O-acyltransferase domain containing 7)
- MGLL (monoglyceride lipase)
- MTMR3 (myotubularin related protein 3)
- MTMR4 (myotubularin related protein 4)
- NIPA2 (NIPA magnesium transporter 2)
- NIPAL2 (NIPA like domain containing 2)
- NIPAL3 (NIPA like domain containing 3)
- NIPAL4 (NIPA like domain containing 4)
- NKAIN3 (sodium/potassium transporting ATPase interacting 3)
- PKD2 (polycystin 2, transient receptor potential cation channel)
- PLEKHA8 (pleckstrin homology domain containing A8)
- PLEKHB2 (pleckstrin homology domain containing B2)
- PORCN (porcupine O-acyltransferase)
- SERINC1 (serine incorporator 1)
- SERINC2 (serine incorporator 2)
- SERINC3 (serine incorporator 3)
- SGTA (small glutamine rich tetratricopeptide repeat co-chaperone alpha)
- SH3GL2 (SH3 domain containing GRB2 like 2, endophilin A1)
- SH3GL3 (SH3 domain containing GRB2 like 3, endophilin A3)
- SLC2A10 (solute carrier family 2 member 10)
- SLC2A6 (solute carrier family 2 member 6)
- SLC2A8 (solute carrier family 2 member 8)
- SLC30A1 (solute carrier family 30 member 1)
- SLC35F6 (solute carrier family 35 member F6)
- SLC38A10 (solute carrier family 38 member 10)
- SLC45A3 (solute carrier family 45 member 3)
- SLC46A2 (solute carrier family 46 member 2)
- SLC47A2 (solute carrier family 47 member 2)
- SLC50A1 (solute carrier family 50 member 1)
- SPNS2 (SPNS lysolipid transporter 2, sphingosine-1-phosphate)
- STAMBPL1 (STAM binding protein like 1)
- STARD10 (StAR related lipid transfer domain containing 10)
- SUCO (SUN domain containing ossification factor)
- SVOP (SV2 related protein)
- SYNDIG1L (synapse differentiation inducing 1 like)
- TGFBRAP1 (transforming growth factor beta receptor associated protein 1)
- TM4SF1 (transmembrane 4 L six family member 1)
- TM4SF18 (transmembrane 4 L six family member 18)
- TM9SF1 (transmembrane 9 superfamily member 1)
- TM9SF2 (transmembrane 9 superfamily member 2)
- TM9SF3 (transmembrane 9 superfamily member 3)
- TM9SF4 (transmembrane 9 superfamily member 4)
- TMEM132B (transmembrane protein 132B)
- TMEM132C (transmembrane protein 132C)
- TMEM132D (transmembrane protein 132D)
- TMEM184C (transmembrane protein 184C)
- TMEM245 (transmembrane protein 245)
- TMEM86A (transmembrane protein 86A)
- TOM1 (target of myb1 membrane trafficking protein)
- TOM1L1 (target of myb1 like 1 membrane trafficking protein)
- TOM1L2 (target of myb1 like 2 membrane trafficking protein)
- TRABD2A (TraB domain containing 2A)

Genes annotated directly: is active in, IBA (150):
- A0A1D5QLV4
- A0A1D5RA07
- ACSL1 (acyl-CoA synthetase long chain family member 1)
- ACSL5 (acyl-CoA synthetase long chain family member 5)
- ACSL6 (acyl-CoA synthetase long chain family member 6)
- ACTB (actin beta)
- ACTBL2 (actin beta like 2)
- ACTE1 (actin epsilon 1)
- ACTG1 (actin gamma 1)
- ACTL8 (actin like 8)
- AGAP2 (ArfGAP with GTPase domain, ankyrin repeat and PH domain 2)
- AIDA (axin interactor, dorsalization associated)
- AIPL1 (aryl hydrocarbon receptor interacting protein like 1)
- AKAP1 (A-kinase anchoring protein 1)
- ALDH3A1 (aldehyde dehydrogenase 3 family member A1)
- AMIGO1 (adhesion molecule with Ig like domain 1)
- APOL2 (apolipoprotein L2)
- APOL4 (apolipoprotein L4)
- APOL6 (apolipoprotein L6)
- APOLD1 (apolipoprotein L domain containing 1)
- ARHGAP45 (Rho GTPase activating protein 45)
- ARHGDIB (Rho GDP dissociation inhibitor beta)
- BAG1 (BAG cochaperone 1)
- BAG3 (BAG cochaperone 3)
- BAG4 (BAG cochaperone 4)
- BAG5 (BAG cochaperone 5)
- BBS7 (Bardet-Biedl syndrome 7)
- BPNT2 (3'(2'), 5'-bisphosphate nucleotidase 2)
- CERT1 (ceramide transporter 1)
- COMT (catechol-O-methyltransferase)
- CPTP (ceramide-1-phosphate transfer protein)
- CYB5D2 (cytochrome b5 domain containing 2)
- DGKQ (diacylglycerol kinase theta)
- DHCR24 (24-dehydrocholesterol reductase)
- DHRS7B (dehydrogenase/reductase 7B)
- DNM1L (dynamin 1 like)
- DST (dystonin)
- ELAPOR2 (endosome-lysosome associated apoptosis and autophagy regulator family member 2)
- ENTPD4 (ectonucleoside triphosphate diphosphohydrolase 4)
- ENTPD7 (ectonucleoside triphosphate diphosphohydrolase 7)
- EVPL (envoplakin)
- F7HRM0
- FADS1 (fatty acid desaturase 1)
- FADS2B (fatty acid desaturase 2B)
- FADS3 (fatty acid desaturase 3)
- FLVCR2 (FLVCR heme transporter 2)
- FNDC3A (fibronectin type III domain containing 3A)
- G6PC2 (glucose-6-phosphatase catalytic subunit 2)
- G6PC3 (glucose-6-phosphatase catalytic subunit 3)
- GLTP (glycolipid transfer protein)
- GOLT1A (golgi transport 1A)
- GOLT1B (golgi transport 1B)
- HID1 (HID1 domain containing)
- HSPA5 (heat shock protein family A (Hsp70) member 5)
- ILDR2 (immunoglobulin like domain containing receptor 2)
- INPP4A (inositol polyphosphate-4-phosphatase type I A)
- INPP4B (inositol polyphosphate-4-phosphatase type II B)
- ITPRIP (inositol 1,4,5-trisphosphate receptor interacting protein)
- KIAA0319L (KIAA0319 like)
- KSR1 (kinase suppressor of ras 1)
- LGSN (lengsin, lens protein with glutamine synthetase domain)
- LOC107000847 (V-type proton ATPase subunit F)
- LOC700393 (POTE ankyrin domain family member G)
- LOC704947
- LOC705671 (actin, cytoplasmic 1)
- LOC716654 (torsin A interacting protein 2)
- LRRK1 (leucine rich repeat kinase 1)
- MACF1 (microtubule actin crosslinking factor 1)
- MCOLN2 (mucolipin TRP cation channel 2)
- MTM1 (myotubularin 1)
- MTMR1 (myotubularin related protein 1)
- MTMR10 (myotubularin related protein 10)
- MTMR11 (myotubularin related protein 11)
- MTMR12 (myotubularin related protein 12)
- MTMR2 (myotubularin related protein 2)
- MYO15A (myosin XVA)
- MYO19 (myosin XIX)
- MYO5B (myosin VB)
- MYO5C (myosin VC)
- MYO7B (myosin VIIB)
- NBEAL1 (neurobeachin like 1)
- NBEAL2 (neurobeachin like 2)
- NENF (neudesin neurotrophic factor)
- NEU1 (neuraminidase 1)
- NEU2 (neuraminidase 2)
- NEU3 (neuraminidase 3)
- NEU4 (neuraminidase 4)
- OAS1 (2'-5'-oligoadenylate synthetase 1)
- OAS2 (2'-5'-oligoadenylate synthetase 2)
- OAS3 (2'-5'-oligoadenylate synthetase 3)
- OASL (2'-5'-oligoadenylate synthetase like)
- OCRL (OCRL inositol polyphosphate-5-phosphatase)
- OSBPL10 (oxysterol binding protein like 10)
- OSBPL11 (oxysterol binding protein like 11)
- OSBPL5 (oxysterol binding protein like 5)
- OSBPL8 (oxysterol binding protein like 8)
- OSBPL9 (oxysterol binding protein like 9)
- PARP16 (poly(ADP-ribose) polymerase family member 16)
- PARP8 (poly(ADP-ribose) polymerase family member 8)
- PCSK1 (proprotein convertase subtilisin/kexin type 1)
- PEAR1 (platelet endothelial aggregation receptor 1)
- PFKL (phosphofructokinase, liver type)
- PFKM (phosphofructokinase, muscle)
- PFKP (phosphofructokinase, platelet)
- PGRMC1 (progesterone receptor membrane component 1)
- PGRMC2 (progesterone receptor membrane component 2)
- PI4KB (phosphatidylinositol 4-kinase beta)
- PIK3C3 (phosphatidylinositol 3-kinase catalytic subunit type 3)
- PKM (pyruvate kinase M1/2)
- PLPP5 (phospholipid phosphatase 5)
- PLPP6 (phospholipid phosphatase 6)
- PLPP7 (phospholipid phosphatase 7 (inactive))
- PPL (periplakin)
- PPP1R21 (protein phosphatase 1 regulatory subunit 21)
- PTGFRN (prostaglandin F2 receptor inhibitor)
- RAB10 (RAB10, member RAS oncogene family)
- RABIF (RAB interacting factor)
- REELD1 (reeler domain containing 1)
- SBF1 (SET binding factor 1)
- SGTB (small glutamine rich tetratricopeptide repeat co-chaperone beta)
- SH3GL1 (SH3 domain containing GRB2 like 1, endophilin A2)
- SLC38A7 (solute carrier family 38 member 7)
- SLC44A2 (solute carrier family 44 member 2)
- SLC44A5 (solute carrier family 44 member 5)
- SLC49A4 (solute carrier family 49 member 4)
- SNRPA1 (small nuclear ribonucleoprotein polypeptide A')
- SPACA4 (sperm acrosome associated 4)
- SPNS1 (SPNS lysolipid transporter 1, lysophospholipid)
- ST3GAL1 (ST3 beta-galactoside alpha-2,3-sialyltransferase 1)
- ST3GAL2 (ST3 beta-galactoside alpha-2,3-sialyltransferase 2)
- STIMATE (STIM activating enhancer)
- SYNJ1 (synaptojanin 1)
- SYNJ2 (synaptojanin 2)
- TDRD10 (tudor domain containing 10)
- TMEM127 (transmembrane protein 127)
- TMEM177 (transmembrane protein 177)
- TMEM209 (transmembrane protein 209)
- TMEM39B (transmembrane protein 39B)
- TMEM68 (transmembrane protein 68)
- TTC9 (tetratricopeptide repeat domain 9)
- TTC9B (tetratricopeptide repeat domain 9B)
- TTC9C (tetratricopeptide repeat domain 9C)
- UGCG (UDP-glucose ceramide glucosyltransferase)
- UPK3B (uroplakin 3B)
- UPK3BL2 (uroplakin 3B like 2)
- VMP1 (vacuole membrane protein 1)
- VPS39 (VPS39 subunit of HOPS complex)
- VSTM2A (V-set and transmembrane domain containing 2A)
- VSTM2L (V-set and transmembrane domain containing 2 like)
- VSTM4 (V-set and transmembrane domain containing 4)

Genes annotated directly: is active in, IBA | located in, IEA (179):
A0A1D5R9Q1, A0A5F7ZA02, AADACL2, AADACL3, AADACL4, ABCC12, ABHD6, AIP, ALDH3A2, AMIGO2, AMIGO3, ARHGDIG, ARL6IP5, ASTN1, ATP2A2, ATP6V1F, BBS2, C20H16orf89, CCPG1, CD101, CHIC1, CLIC1, CLIC2, CLIC3, CLIC4,
CLIC6, CLPTM1, CMTM2, CMTM3, CMTM8, DISP1, DISP2, DLK1, DNAJC22, DUOXA1, DUOXA2, FRRS1, G6PC1, GDPD4, GIGYF2, GOLIM4, GSDME, HUS1, IGSF8, KCNA1, KCNA10, KCNA2, KCNA3, KCNA4, KCNA5,
KCNA6, KCNA7, KCNB2, KCNG1, KCNG2, KCNG4, KCNQ1, KCNS2, KCNS3, KCNV1, KCNV2, LHFPL2, LHFPL6, LMBRD2, LOC100430416, LOC106999319, LOC114672712, LOC114677611, LOC693513, LOC693643, LOC693777, LOC693892, LOC694161, LOC704388, LOC708440,
LOC710506, LOC719179, LOC719922, LOC719948, LOC719970, LOC720588, LOC721914, LPCAT3, LRBA, MBOAT1, MFSD6L, MYO5A, MYO7A, NBEA, NCEH1, NIPA1, NIPAL1, NKAIN4, OR12D2, OR12D3, ORAI1, ORAI2, ORAI3, PCSK2, PIANP,
PKD1L3, PKD2L1, PKDREJ, PLEKHB1, PNPLA8, PRAF2, PRF1, PSMB8, PTCHD3, PTCHD4, PTGES, RALBP1, RNF5, SACK1B, SBF2, SCARF1, SEC61B, SERINC5, SH3GLB1, SLC15A4, SLC15A5, SLC2A12, SLC30A10, SLC35G6, SLC38A11,
SLC38A8, SLC44A3, SLC45A1, SLC45A4, SLC47A1, SLC49A3, SLC67A2, SLC6A17, SLC8B1, SNN, SORCS1, SORCS2, SORL1, SORT1, SPNS3, TAS2R1, TAS2R10, TAS2R13, TAS2R14, TAS2R16, TAS2R3, TAS2R38, TAS2R39, TAS2R4, TAS2R40,
TAS2R41, TAS2R42, TAS2R46, TAS2R5, TAS2R60, TAS2R7, TAS2R8, TAS2R9, TIAM2, TM4SF19, TM4SF20, TM4SF4, TM4SF5, TMEM131, TMEM132A, TMEM132E, TMEM151A, TMEM151B, TMEM178B, TMEM256, TMPRSS15, TSPO, VPS51, VSTM2B, XKR5,
XKR9, ZMYND19, ZNRF1, ZNRF2

Genes annotated directly: located in, IEA; ISS (13):
- TLR2 (toll like receptor 2)
- CX3CL1 (C-X3-C motif chemokine ligand 1)
- APP (amyloid beta precursor protein)
- CFTR (CF transmembrane conductance regulator)
- SNCA (synuclein alpha)
- KCNJ2 (potassium inwardly rectifying channel subfamily J member 2)
- SNAP25 (synaptosome associated protein 25)
- NR0B1 (nuclear receptor subfamily 0 group B member 1)
- FMO2 (flavin containing dimethylaniline monoxygenase 2)
- DEFB1 (defensin beta 1)
- TGFBR1 (transforming growth factor beta receptor 1)
- REN (renin)
- MLC1 (modulator of VRAC current 1)

Genes annotated directly: located in, IEA | is active in, IEA (5):
- PI4K2A (phosphatidylinositol 4-kinase type 2 alpha)
- TTYH1 (tweety family member 1)
- IFNGR1 (interferon gamma receptor 1)
- HCAR1 (hydroxycarboxylic acid receptor 1)
- LOC708732 (free fatty acid receptor 3)

Genes annotated directly: is active in, IEA (8):
ABHD17A, AKT1, BLOC1S6, CCL5, CXCL11, CXCL8, FAM168B, PRICKLE1
